Gene set: GALNTL5
Species: Homo sapiens
Database: Harmonizome dataset Pathway Commons Protein-Protein Interactions
Description: polypeptide N-acetylgalactosaminyltransferase-like 5.  (NCBI Entrez Gene Database, 168391)
Link: http://www.ncbi.nlm.nih.gov/gene/168391
Set type: interacting protein
Association: protein-protein associations from low-throughput or high-throughput protein-protein interaction data
Measurement: association by data aggregation

Genes (19):
- MUC1 (mucin 1, cell surface associated)
- MUC12 (mucin 12, cell surface associated)
- MUC13 (mucin 13, cell surface associated)
- MUC15 (mucin 15, cell surface associated)
- MUC16 (mucin 16, cell surface associated)
- MUC17 (mucin 17, cell surface associated)
- MUC19 (mucin 19, oligomeric (gene/pseudogene))
- MUC2 (mucin 2, oligomeric mucus/gel-forming)
- MUC20 (mucin 20, cell surface associated)
- MUC21 (mucin 21, cell surface associated)
- MUC3A (mucin 3A, cell surface associated)
- MUC3B (mucin 3B, cell surface associated)
- MUC4 (mucin 4, cell surface associated)
- MUC5AC (mucin 5AC, oligomeric mucus/gel-forming)
- MUC5B (mucin 5B, oligomeric mucus/gel-forming)
- MUC6 (mucin 6, oligomeric mucus/gel-forming (gene/pseudogene))
- MUC7 (mucin 7, secreted)
- MUCL1 (mucin like 1)
- TP53BP1 (tumor protein p53 binding protein 1)
